Set: acetylcholine receptor signaling pathway
Species: Homo sapiens
Database: Harmonizome dataset GO Biological Process Annotations 2023
Link: http://amigo.geneontology.org/amigo/term/GO_0095500
Set type: biological process
Association: gene-biological process associations from curated gene annotations
Measurement: association by literature curation

Genes (23):
- CHRM4 (cholinergic receptor muscarinic 4)
- LYPD1 (LY6/PLAUR domain containing 1)
- LY6G6D (lymphocyte antigen 6 family member G6D)
- CHRNB2 (cholinergic receptor nicotinic beta 2 subunit)
- CHRM2 (cholinergic receptor muscarinic 2)
- GNA11 (G protein subunit alpha 11)
- AGRN (agrin)
- GNB1 (G protein subunit beta 1)
- CDK5R1 (cyclin dependent kinase 5 regulatory subunit 1)
- CHRNA7 (cholinergic receptor nicotinic alpha 7 subunit)
- CHRM5 (cholinergic receptor muscarinic 5)
- PLCB1 (phospholipase C beta 1)
- CHRND (cholinergic receptor nicotinic delta subunit)
- GRK2 (G protein-coupled receptor kinase 2)
- LY6G6E (lymphocyte antigen 6 family member G6E (pseudogene))
- RGS8 (regulator of G protein signaling 8)
- CHRM1 (cholinergic receptor muscarinic 1)
- SLURP2 (secreted LY6/PLAUR domain containing 2)
- LY6H (lymphocyte antigen 6 family member H)
- CHRNA3 (cholinergic receptor nicotinic alpha 3 subunit)
- CHRM3 (cholinergic receptor muscarinic 3)
- RGS10 (regulator of G protein signaling 10)
- GNAQ (G protein subunit alpha q)
